Set: positive regulation of macromolecule biosynthetic process (GO:0010557)
Species: Saccharomyces cerevisiae
Database: YeastEnrichr library GO Biological Process 2018
Set type: genes annotated to a Gene Ontology biological process

Genes (9):
- PBP1 (Pbp1p)
- CLB6 (B-type cyclin CLB6)
- HBS1 (ribosome dissociation factor GTPase HBS1)
- DBF4 (protein serine/threonine kinase activating protein DBF4)
- UPF3 (Upf3p)
- DOM34 (ribosome dissociation factor DOM34)
- GUF1 (GTPase GUF1)
- RLI1 (Fe-S cluster-binding ribosome biosynthesis protein)
- CLB5 (B-type cyclin CLB5)
